Set: parenchyma
Species: Homo sapiens
Database: Harmonizome dataset TISSUES Text-mining Tissue Protein Expression Evidence Scores
Description: The tissue characteristic of an organ, as distinguished from associated connective or supporting tissues. (BRENDA Tissue and Enzyme Source Ontology, BTO_0001539)
Set type: tissue
Association: protein-tissue associations from automated text-mining of biomedical literature
Measurement: association by text-mining

Genes (1274):
GATA4, PLN, NPPA, GJA1, MYH6, TNNT2, AKT1, TNNI3, RYR2, CASP3, DNAH8, ATP2A2, CTF1, MEF2C, BAX, SLC8A1, TTN, CAV3, NPPB, MYL2, RYR1, EDN1, TBX5, NOS3, CASQ2,
NKX2-5, SCN5A, DNTT, ADRB1, JPH2, JUN, SOD2, INS, ACE, ADCY2, STAT3, CASQ1, KCNQ1, GJA5, GJC1, MYEF2, KCNJ11, HCN4, KCNJ2, DMD, IGF1, TNF, NFAT5, PKP2, ACTC1,
ADRB2, KCNE1, ANXA5, SRF, CDH2, MYOCD, MYBPC3, VCL, ISL1, CAT, CRYAB, CALM3, CALM2, CALM1, MTOR, TPM1, AGTR1, KCNH2, S100A1, MAPK14, ANK2, CSRP3, GSK3B, GNAQ, GLB1,
ANKRD1, TGFB1, HDAC5, HIF1A, KCNA5, DECR1, CCN2, BNIP3, CASP9, PPARA, DSP, HMOX1, MESP1, EDNRA, FOS, PPARG, SRC, BECN1, MB, NRG1, BCL2L1, MMP2, HCN2, NFATC3, IL1B,
BCL2, HSPA4, PRKD1, MYOM2, PPIF, TRDN, ADM, FN1, MAPK8, NR3C2, TP53, RCAN1, JAK2, SGCD, HAND2, SIRT1, IL6, MYL12B, KCNIP2, MAPK3, OGT, MCAT, PTPA, FXYD1, MFN2,
KNG1, BMP4, UCN, TNNI1, CASP8, OBSCN, AGT, RPS6KB1, GPX1, NOS2, CD36, VEGFA, FGF2, ADCY6, KCNE2, GRK2, DDIT3, KCNJ4, CALR, GLE1, GPX4, GPX5, GATA6, CAMK2G, CAST,
AKAP1, NOX4, RAC1, AKAP7, KCNJ5, RAC3, MAP3K5, TBX20, ABCC8, KCNJ8, ATIC, NPPC, JUP, MEF2A, HDAC9, PPP3CB, LPL, ZFPM2, MYPN, PDE5A, CAMK2B, TBX18, CORIN, NFATC4, REN,
CACNA1C, KLF4, IRX4, PDE4A, MMP9, LRRC10, SCARB2, BMP10, PARP1, UTS2, HSP90AA1, NPR1, GATA5, MYBPC2, FOXO1, MYL3, MGAM, CAV1, HEY2, NANOG, EIF2AK3, CYP2J2, FABP3, ITGB1BP2, MBTPS1,
SCARB1, FPGT, HDAC4, MYOD1, GAPDH, GUCY2C, ITPR3, DSG2, ERBB4, PTEN, EGR1, KCNA4, ALDH2, ITPR1, CD34, RGS4, OPA1, CASR, ADRA1A, SMAD2, TXN, BMP2, ADRA1D, CACNA1G, ILK,
ICAM1, TLR4, FGF1, COLQ, ATF6, WNT11, TMOD1, NEB, ACE2, PSMC6, MYH7, PIK3C2A, RAPGEF3, LEP, ALPK3, DNM1L, NEBL, HMGB1, INSR, PPARD, SLC9A1, RGS2, TRPC3, ZHX2, PDE4D,
SRI, ANK1, ATP2A1, SLN, APLNR, HES3, CREB1, CAVIN4, FXN, FASLG, PCNA, MYLK, SCN1B, MFN1, UCN2, ERBB2, DGKZ, SCN8A, ASPH, ATG7, IRS1, KCNC1, ULK1, CXCL12, CCL2,
FBXO32, EGFR, GOT2, RAC2, LMNA, SCN3A, THAP5, EPOR, MAP4, ATG5, DNM2, MYL1, PTGS2, ADRA1B, H3-7, HSF1, HCN1, TSPO, HAND1, H3-3B, H3-3A, ROCK1, IGF1R, TRIM72, RPS6KA5,
EEF2, KCNE3, QDPR, TFAM, ADORA1, POPDC2, SLC2A1, ROCK1P1, CCND2, FOXO3, DAG1, GJD3, AKAP13, MYL7, AHNAK, CABIN1, GHRL, MIF, TRPM4, CACNB2, SOX2, STAT1, RGS3, TCAP, POPDC1,
PIK3CG, TRPC6, HBA1, PDE3A, CDK2, TRIM55, HBA2, ACTG1, ANGPT1, CS, KDR, TAFAZZIN, EPHX2, TAGLN, NOTCH1, ACTB, GDF15, ANXA7, RPIA, CACNA1S, NFKBIA, MEF2D, CRHR2, TIMP1, PLA2G1B,
PTPN3, NRF1, CCND1, AIFM1, HBEGF, NT5E, CDK9, MSLNL, TRPC1, CDK4, FHL2, ALB, CXADR, ADIPOR1, KCNJ3, RAMP2, TMSB4X, CALCA, NRAP, CTNNA3, HSPA1A, NOG, ANK3, TXNIP, NAV1,
OLR1, UCP2, DLG1, PIK3CB, TEAD4, IL33, GLRX, BBC3, RRAD, PTPN11, FNDC1, ITPR2, HSPD1, AKIP1, TIMP4, LAMP2, EEF2K, ADA, HEXIM1, RAMP3, SACS, DHRS7C, XIAP, TBX3, ACTN2,
PPP1R1A, AKT2, CARD17P, GHSR, HRC, SPHK1, EIF4E, GLP1R, DPP4, APAF1, MAP2K3, FSTL1, ACO2, SPP1, RPS6, AGTRAP, JARID2, PRKG1, GRK5, HK2, CALCRL, CLCN3, SMYD1, ARRB1, MAPK7,
BCL2L11, VWF, HES2, RDH11, PPP3CA, SGCG, RGS5, PROM1, FGFR1, CASK, ATP11A, UCP3, CAV2, PLCB1, MAP2K7, CDKN1A, DUOX2, STK11, PYGB, NFATC1, DUOX1, PYGL, SGCA, DIABLO, THBS4,
NOX1, PYGM, CRIP3, JAK1, TRIM63, CTSD, ERN1, NPY, HAX1, TJP1, NOS1, TBX2, HDAC2, KLF10, SMYD2, MAPT, PXN, RAMP1, PAK1, FKBP1A, FGF16, SGCB, RAPGEF4, NFE2L2, CREM,
YIPF1, MAP2K1, SOCS3, MIR21, HSPBP1, GSR, CMA1, LEPR, MAPK9, DES, VDR, NGF, LRRC39, CD44, SERPINE1, ADIPOR2, SLC27A1, VEGFB, CACNA1H, MECOM, NR3C1, KCND2, PTH, PKLR, HSPB6,
XIRP2, TNFRSF12A, MAPKAPK2, GSTA1, ANXA6, NPR3, VCAM1, PKM, MAP1LC3B, SUCLG2, CCNDBP1, PPP5C, DERL3, MYD88, EIF4EBP1, HDAC1, MYOG, MYOT, PKD1P6, VASP, CDKN1C, RANGRF, PPP1CB, WDR26, TAB1,
MYH10, CYBA, MSTN, YY1, SRCIN1, FBXL22, RBM24, GRB2, XIRP1, LMCD1, RACK1, PPP1CA, GSTA4, TNC, PPARGC1A, IL18, PKD1, MLC1, CCN4, BAD, CCDC9B, TMEM43, GSTA3, PPP6C, GSTA2,
ESR1, BMPR1A, ACTN1, SIRT2, WNT3A, HCN3, CTNNBIP1, CYP11B2, KLF15, SGK1, PPP2CA, PPP3CC, BIN1, HSPE1, SIRT3, PPP2CB, NES, CIB1, DSC2, STIM1, FGF11, CDC42, LIFR, MET, MAPK11,
KCNE5, FLT1, SORBS2, ADO, RING1, UBTF, PPEF1, PGF, ALPP, RBM20, SMAD3, RHOD, IRS2, CA2, BIRC5, TNFRSF1B, TRIM54, PNKD, ALPG, ALPL, CCNT1, PRKCA, IGF2R, CFTR, PIGP,
CCNA2, PDGFB, PNPLA2, BNIP3L, GPD1L, RO60, ZNF667, VGLL4, HRAS, KCNE4, OBSL1, TYRO3, PPP1CC, ATP2B4, CDH5, PLA2G6, IKBKB, HMGCR, S1PR1, KCNMA1, MSRA, THY1, URB1, MYOZ2, RGS6,
CYBB, LDB3, RIPK4, CPT2, IGLV2-8, PLIN5, SCN4A, NAMPT, FTL, ANG, SLC4A4, MPO, PROKR1, TIMP2, SPPL2C, TNFRSF1A, TRPM7, PRF1, LRPAP1, BIRC2, PPP4C, ATP2A3, BIRC3, S1PR3, ADK,
CKM, SHOX2, EGLN3, HSPA5, MYOM1, DYSF, JUND, SOX17, FGF5, TFEB, CTNNB1, TIMP3, INA, TLR2, AGER, CRP, MME, AOC2, THRA, TF, GABARAPL1, PKN1, ADRB3, PURB, EIF2S1,
ECE1, RFC2, CTNS, EMD, TGFB3, C1QTNF9, TUBB, P2RY6, MAP2K4, RAP2B, HTRA2, RAB1B, BDKRB2, XBP1, IL18BP, SAR1A, ADORA3, KCTD6, ARF3, MYL12A, SIRT6, EPO, CAMK2D, PNP, DIPK2A,
SLC29A1, GNA11, LUZP6, YWHAH, PFKM, AKAP10, AURKB, HFE, OSM, IGF2, MMP1, MMUT, POMC, PTK2B, ACOT2, SMAD4, PDYN, MYLK4, MRC1, FUT4, ATF3, ACACB, CNTF, PRKN, GSN,
RNASEH2A, MAOA, SIRT7, MARK3, NDUFB5, UTRN, CKMT2, GCH1, GINS3, BAG3, MYH7B, JPH1, VANGL2, CD68, PDGFRA, XPO1, ABCC9, MIRLET7A3, ITIH3, RGS16, SGK3, SLC25A4, EEF1A1P6, ASGR1, CTRL,
CDK7, CITED4, CHRM2, SLC30A1, TRPV2, F3, MKNK1, TNXA, TNXB, FOSL1, ABRAXAS2, TMEM88, UTS2R, ATP6AP2, GNA15, VDAC1, MYO18B, SLC8B1, CNTN3, MAP2, GPIHBP1, ERO1B, IGFN1, PRDX5, HAMP,
ECHDC2, S1PR2, GCG, SSB, PLEK, TSC2, WT1, EEF1A1, MNX1, RASD1, E2F1, GJA4, ASGR2, ACP3, PLA2G4A, SCN2B, CDKN1B, SCN10A, HSP90B1, PDLIM5, TAP1, HK1, OXTR, CSRNP3, S100B,
HSPB2, CHGA, ACTA1, ADSS2, SRSF2, PTPRM, CASP2, IL1A, SMPD2, AHNAK2, SYNE1, ADM2, GPATCH8, CRH, NQO1, CTSB, TERT, SNTA1, THRSP, GPX3, ARHGDIA, PLCL1, DUSP6, ATP1B1, CASZ1,
PDCD4, LIMS2, DLL1, AFP, ROCK2, FGF21, PGK1, TYK2, MDM2, PRKAG2, PTHLH, TOMM20, SQSTM1, SCN3B, COX5B, TUBA1A, LIMS3, IFT20, GOT1, ODC1, IDH2, HSPB8, PARM1, PRPF39, AHR,
HLA-B, CTNNA1, NAP1L1, FGF8, EDNRB, PVALB, TNS1, ATF4, YOD1, LOX, KCNJ12, CD4, LBX2, P4HA2, ACADVL, RASA1, PAM, SLC29A2, CTH, HOXA13, SLMAP, KCNK2, CLIC2, PTCD2, MMP14,
WNT5A, FLNC, GGT1, BDKRB1, FADD, PLCG1, MYH3, MINDY3, PHB1, RPS6KA2, SEMA3A, SPTBN1, KRT19, TXNL1, SHH, COL15A1, ZYX, P2RY2, RWDD1, HOMER1, E2F6, HDAC3, COL3A1, CFL2, SOD3,
AKR1B1, CUL9, NCKIPSD, PTPN1, SLC18A3, EMILIN2, KCNA1, NPTXR, SLC6A6, SHF, MYLK3, ATF2, DIP2A, JAG1, GCK, SPRY1, PDE4B, SPTLC3, RHEB, MRTFA, TMEM182, AVP, E2F3, MYC, CFB,
FBP1, GLRX3, FHOD3, CITED2, NDUFA1, COX4I1, MYL4, POLDIP3, DICER1, BLVRA, DMPK, COQ7, AGTR2, MYBPH, HOXD13, TRAF3IP2, FMN1, TNNC1, CA5B, NAE1, MIR363, DNAJC19, ATP5PO, KL, ARID1A,
PDE4DIP, SPARC, FHL1, SLC8A2, SFRP1, PALLD, TNPO3, ARRB2, SMARCD3, NAB1, FOSB, M6PR, JUNB, KCNA2, APOB, MEOX2, PHF12, TCF4, FGF10, SNX13, ESR2, LMNB1, CHTF8, RPTOR, TRIM21,
PTCH1, MTUS2, TLN2, ATE1, YIPF7, SLC6A7, IL10, F2R, SIRT4, ITGAM, TTR, TXNRD2, CALU, ERO1A, DYRK2, CRIP2, PPIG, CSN3, P2RY14, BANF1, OXSM, NME2, CTSL, SDC4, ESX1,
TAT, DNASE2, CPT1A, BDP1, TCEA3, PTGER4, BSG, ADM5, SESTD1, HSPA8, HLA-E, SIRPA, PARVB, STAT2, LSM5, FTH1, S100A6, RNF41, MTTP, EDN3, RETN, UBE2G1, DNAJA3, ARHGEF12, GBE1,
CSN1S1, PITPNM1, CXCR4, MGAT4C, PHLPP2, MIR15B, TMEFF2, ERBB3, CTSS, NLRP3, ANLN, PNOC, PDE1C, HDLBP, RFFL, EPAS1, GAA, KALRN, PCM1, GPER1, UTS2B, LMOD3, LMOD2, PKP4, OGA,
CDC42BPG, DDAH1, SENP8, TGFB2, MAP3K1, E2F4, SMARCA4, TLR9, IL1RN, MDM4, COPB2, MKKS, POPDC3, GPR35, ELANE, RBP1, NDUFA2, MFF, AR, KRT7, UBR7, KAT2B, F8, SCARF1, SP1,
YIF1B, PLAT, PRDX3, SENP2, MCTP2, MIR181C, WNT2, APOC3, FST, USP5, GUSB, TFR2, SHANK3, FGFR2, P2RX1, ALG10B, VAMP3, GJB6, ARVCF, IL33R, NBR1, DUSP1, TH, DKK1, WAPL,
UGT1A7, ADPGK, CTNND1, APOE, UGT1A10, UGT1A8, UGT1A5, DUSP5, LDLR, NUP85, UGT1A4, MYF5, CAPN2, TICAM2, INPP5F, SIRT5, TXNDC9, CLMP, NID1, UGT1A9, ACAA1, UGT1A3, TAC1, SST, G6PD,
AGXT, HPX, EDA, EPHX1, CD79A, UGT1A1, MSL3, ABCA6, PRL, IRF6, IFNA1, RD3, ALOX12, GSTM2, APOC2, BCO2, C5AR1, ATP2B3, LPAR6, ALX4, PTGDS, LBX1, NDUFAB1, PELI1, PITRM1,
HGF, GLI3, LMF1, HJV, IL2, MAB21L1, WTAP, LTF, GLDC, MAMLD1, CYP2B6, TFRC, GBA1, GGT2P, DBH, ALX3, GOLGA5, KRT18, ABCA5, COL1A2, ARG1, WRNIP1, TES, CXCL10, LTBP1,
FGL1, RMDN3, LYZ, PIP5KL1, ELF3, ENY2, FOXF1, HSD3B1, IGFBP3, HFM1, HPGDS, USF2, ACOD1, CXCL9, CDH1, PMM1, TRAP1, BCS1L, PIP5K1A, RAG1, ECI2, FBXO44, NPS, G6PC1, SDHC,
TCIM, VTI1B, CD248, TXNDC12, GALM, CYP26B1, CTCF, RNMT, TUB, HP, NUB1, GFAP, RABEP1, PIP5K1B, HPR, GLUL, PIP5K1C, NDUFB9, BCO1, ABCC6, PPY, SYP, CYP7A1, FOXF2, LHB,
FDX1, CP, GAL, RPS9, SULT1A1, TBXA2R, PLG, LPAR3, TNS2, GPC3, ACP2, EPHA6, ATP2B2, HOXC11, GSS, BMP7, HOXD1, NUP62, IGFBP1, CSRP2, ATP2B1, CD40LG, ITGAL, NEU4, GAGE12F,
CSF2, CD86, F2, CYP1B1, NAGK, POR, LPAR5, LIPG, OTC, DACT1, ARSD, GNRH1, TFG, UGP2, MDH1, SRRM1, TNIP1, CD163, ECHS1, RPE, PTN, ZMIZ1, GJB2, SELL
